GO term: GDP-mannose transmembrane transporter activity
Species: Schizosaccharomyces pombe
Database: Gene Ontology annotations
Description: Enables the transfer of a GDP-mannose from one side of a membrane to the other. GDP-mannose is a substance composed of mannose in glycosidic linkage with guanosine diphosphate.
Identifier: GO:0005458
Parent terms: is a purine nucleotide-sugar transmembrane transporter activity
Aspect: molecular function
Evidence codes: IBA biological aspect of ancestor; IMP mutant phenotype

Genes annotated directly (1):
- vrg4 (GDP-mannose transporter Vrg4): enables, IMP PMID:27587357; IBA
